Term: hyperprolinemia
Species: Homo sapiens
Database: DISEASES (Jensen lab), knowledge channel; confidence from 1 to 5
Description: An amno acid metabolic disorder that is characterized by the excess of proline in the blood.
Identifier: DOID:0080541
Synonyms: hyperprolinemias; prolinemia; prolinuria; pyrroline carboxylate dehydrogenase deficiency
Parent terms: is a amino acid metabolic disorder

Genes annotated directly (2):
- ALDH4A1 (aldehyde dehydrogenase 4 family member A1): confidence 5, MedlinePlus
- PRODH (proline dehydrogenase 1): confidence 5, MedlinePlus
